Organism: Saccharomyces cerevisiae S288C
Source: Alliance of Genome Resources disease annotations
Evidence codes: IEA electronic annotation

Associated genes (2):
- IDP2 (isocitrate dehydrogenase (NADP(+)) IDP2): implicated via orthology, IEA based on IDH2 (Hsa)
- IDP3 (isocitrate dehydrogenase (NADP(+)) IDP3): implicated via orthology, IEA based on IDH2 (Hsa)

Disease: D-2-hydroxyglutaric aciduria 2
A D-2-hydroxyglutaric aciduria that has material basis in heterozygous mutation in IDH2 on 15q26.1.
Identifier: DOID:0111352
Synonyms: D2HGA2; IDH2-RELATED CONDITION
Parent terms: is a D-2-hydroxyglutaric aciduria; is a autosomal dominant disease
